Disease: Lymphoid leukemia
Species: Homo sapiens
Database: DisGeNET, curated associations
UMLS: C0023448
Class: Neoplastic Process

Associated genes (8):
- KMT2A (lysine methyltransferase 2A): score 0.40; CTD; 1 papers
- LYL1 (LYL1 basic helix-loop-helix family member): score 0.31; CTD; 1 papers
- MECOM (MDS1 and EVI1 complex locus): score 0.30; CTD; 1 papers
- TERT (telomerase reverse transcriptase): score 0.30; CTD; 1 papers
- POT1 (protection of telomeres 1): score 0.30; CTD; 2 papers
- IPCEF1 (interaction protein for cytohesin exchange factors 1): score 0.30; CTD; 1 papers
- AICDA (activation induced cytidine deaminase): score 0.30; CTD; 1 papers
- CLPTM1L (CLPTM1 like): score 0.30; CTD; 1 papers
